Organism: Homo sapiens
Source: miEAA, NPInter mature

microRNAs (41):
hsa-miR-103a-2-5p, hsa-miR-106a-3p, hsa-miR-106b-3p, hsa-miR-107, hsa-miR-130a-3p, hsa-miR-130b-3p, hsa-miR-138-2-3p, hsa-miR-140-3p, hsa-miR-17-3p, hsa-miR-19a-3p, hsa-miR-19b-1-5p, hsa-miR-20a-3p, hsa-miR-20b-3p, hsa-miR-217-5p, hsa-miR-218-1-3p, hsa-miR-23a-3p, hsa-miR-23b-3p, hsa-miR-23c, hsa-miR-29a-3p, hsa-miR-29b-2-5p, hsa-miR-29c-3p, hsa-miR-301a-3p, hsa-miR-301b-3p, hsa-miR-302d-3p, hsa-miR-3064-3p,
hsa-miR-30a-3p, hsa-miR-30b-3p, hsa-miR-30c-1-3p, hsa-miR-30d-3p, hsa-miR-30e-3p, hsa-miR-3666, hsa-miR-4295, hsa-miR-454-3p, hsa-miR-505-3p, hsa-miR-519d-3p, hsa-miR-526b-3p, hsa-miR-615-3p, hsa-miR-6807-3p, hsa-miR-6835-3p, hsa-miR-760, hsa-miR-93-3p

microRNA set: PRR14L
